Organism: Homo sapiens
Source: MSigDB 2026.2.Hs, GO biological process

Members (264):
AANAT ABCA4 ABCA7 ABCC8 ACTR5 AGRP AKT1 ALDH3A1 APP AQP1 ARR3 ATF4 ATOH7 ATP8A2 ATR AURKB BAK1 BCL3 BHLHE40 BRSK1 CABP1 CABP2 CABP4 CABP5 CACNA1F
CACNA2D4 CAMKMT CASP9 CAT CCAR2 CCDC66 CCND1 CDKN1A CDKN2D CDS1 CEP250 CERS1 CHRD CHRNB2 CIRBP CLOCK CNGB1 COPS3 COPS9 CPT1B CREB1 CRIP1 CRTC1 CRY1 CRY2
CUL4A CUL4B DCT DCUN1D3 DDB1 DDB2 DEAF1 DHX36 DRD1 DRD2 DRD3 DSG1 DTL DUSP1 DYNLRB1 EGFR EIF2AK4 EIF2S1 ELANE ELK1 ELOVL4 ERCC1 ERCC3 ERCC4 ERCC5
ERCC8 EYS FBXL21P FBXL3 FBXW7 FECH FEN1 FOS FOXB1 GNA11 GNAQ GNAT1 GNAT2 GNAT3 GNB5 GNGT2 GPR52 GPR88 GPX1 GRIN1 GRK1 GRK4 GRK7 GRM6 GTF2H2
GUCA1A GUCA1ANB-GUCA1A GUCA1B GUCY2D GUCY2F H2AC25 HOXA1 HYAL1 HYAL2 HYAL3 ID2 IL12A IL12B INO80 IVL JUND KCNC1 KCNC2 KDM1A KIT LCN2 MAP2K7 MAP3K20 MAP3K4 MAP4K3
MAPK10 MAPK11 MAPK13 MAPK14 MAPK8 MC1R MDM2 MEN1 METTL3 MFAP4 MME MMP1 MMP2 MMP3 MMP9 MSH2 MSH6 MT-ND3 MTA1 MYC MYO15A N4BP1 NDRG4 NEDD4 NETO1
NF1 NLRP1 NMT1 NMT2 NMU NOC2L NOG NPHP1 NPHP4 NPM1 NPY NR2E3 NSMCE3 OPN1LW OPN1MW OPN1MW2 OPN1MW3 OPN1SW OPN3 OPN4 OPN5 PARP1 PCLAF PCNA PDC
PDE6A PDE6B PDE6C PDE6H PER1 PER2 PER3 PIAS1 PLEKHB1 PLN PML POLD1 POLD3 POLH POLK PPID PPP1CA PPP1CB PPP1CC PRCD PRIMPOL PRKAA1 PRKCD PRPH2 PTPRK
RAG1 RBM4 RBM4B RBX1 REEP6 RELA RGR RGS14 RGS9 RGS9BP RHBDD1 RHNO1 RHO RP1 RPAIN RPE65 RPL26 RRH RUVBL2 SAG SCARA3 SCN11A SDE2 SDF4 SERPINB13
SIK1 SIRT1 SIRT6 SLC24A1 SLC24A2 SLC24A4 SMPD1 SPRTN ST20 STK11 SYNPO TAF1 TAFA2 TIMP1 TMEM161A TP53 TP53I13 TRIAP1 TRIM32 TRPC3 TRPM1 TUBA1A TULP1 TYR UBE2A
UBE2B UBE4B UNC119 USF1 USP1 USP2 USP28 UVSSA WRN XPA XPC YY1 ZBTB1 ZRANB3

Gene set: GOBP_RESPONSE_TO_LIGHT_STIMULUS
response to light stimulus
Exact source: GO:0009416
